dorsal striatum
Homo sapiens, Harmonizome dataset TISSUES Text-mining Tissue Protein Expression Evidence Scores

Those portions of the caudate nucleus and especially the putamen located generally superior to a plane representing the anterior commissure; also called the dorsal basal ganglia; may function in motor activities with cognitive origins. (BRENDA Tissue and Enzyme Source Ontology, BTO_0004701)

Set type: tissue
Association: protein-tissue associations from automated text-mining of biomedical literature
Measurement: association by text-mining

Genes (188):
DRD2, PDYN, FOS, PENK, TH, DRD3, PPP1R1B, DRD1, PITX3, DST, CREB1, OPRM1, ADCY5, BDNF, GRM5, GRIA1, FOSB, TAC1, CNR1, ASPNAT, CHRNA4, SLC18A2, HOMER2, NACC1, CHAT,
GRM2, CALB1, ACHE, NPS, RPS6KA5, ADORA2A, CALY, GRM7, OPRK1, NTS, PER2, DRD4, GAD1, SLC6A4, GRIN2B, HSPA5, SLC35D3, SPOCK3, LSAMP, DAGLB, SNCA, PPP1R7, PVALB, GABRB2, EIF4A3,
H3-7, HINT1, RGS4, H3-3B, H3-3A, SPOCK2, COMT, GAD2, MAGOH, FAAH, DAD1, MAGOHB, WFS1, NR4A3, GDNF, PDE10A, MAPK3, HCCAT5, PORCN, GRM1, GDF5, DAGLA, ADCY2, CAMK2B, HTR1A,
CLOCK, RBFOX3, GRIA3, PBX3, HTR7, LMBR1, NR4A2, ADGRL3, EGR1, MMAA, PCLO, KCNN3, TMTC1, SYP, FOXP1, NAPEPLD, NLGN3, PRKCI, GRIN2A, RND2, SPOCK1, HOMER1, SLC19A3, PTBP1, NR4A1,
EIF2AK3, CDH8, MEIS2, CAMK2G, STRN, OXR1, SLC18A3, MECP2, CORT, SLC29A1, MAOA, SST, CHRNA5, TACR3, RACK1, IREB2, CALB2, SLC9A9, SYT4, NDUFB11, LHX8, ABL2, SDF4, TFIP11, ARRB1,
RND3, CDK5, KCNA2, RND1, EHHADH, SCRT1, SP8, UBA1, CRH, KCNA1, CBLN1, GPR55, CNOT1, TMEM245, DDC, GRM8, GRIA2, MIER1, SEMA3C, IAPP, NKX2-1, NTN1, ANKK1, KCNK6, FABP3,
GRIA4, GPER1, TRPM5, SLC6A2, ATF4, JUN, LATS1, SLC17A6, SSTR2, ATF3, HCRT, MAPK8, DCX, SLC6A1, TACR1, EPHA7, OMD, SLC17A7, PPP1R15A, GYPE, GFAP, EMX1, FGF2, H4C11, H4C2,
H4C9, H4C12, H4C4, H4C3, H4C8, H4C6, H4C5, H4C14, H4C15, H4C1, H4C16, H4C13, CCK
